Signature: StemCell_Huang08_100genes
Species: Homo sapiens
Database: GeneSigDB
Description: Table 1. Top 100 genes in CD133+ hematopoietic stem cells (HSCs)  including PROM1 (CD133) and CD34  two hematopoietic and endothelial precursor markers  and FLT3  KIT  HLF  ITGA9  LMO2  MLLT3  and MYB  which have all been shown to be enriched in pluripotent hematopoietic stem cells
Tissue: Stem Cell
Study organism: Human
Platform: affy_U133Plus2
Source paper: PMID 18308945, Table11

Genes (94):
ABCA13, AC026703.1, ADGRG6, AGBL3, ANGPT1, ANKRD10, ANKRD28, AREG, ATP8B4, B4GALT6, BAALC, BEND4, BSPRY, C1QTNF4, CD34, CDCA7, CDK6, CHRDL1, CHST13, COL24A1, CPXM1, CRHBP, CRISPLD1, DDX17, DEPTOR,
DLK1, DNMT3B, DPPA4, DPY19L2, DPY19L2P2, DSG2, DYNLT5, ETV6, FAM30A, FLT3, GATA2, GNA15, GUCY1A1, GUSBP1, HBG1, HLF, HOXA10, HPGDS, HTR1F, IGLL1, ITGA9, KIT, LAPTM4B, LMO2, LUC7L2,
MAP7, MBOAT1, MCTP2, MEIS1, MEST, METTL3, MLLT3, MPL, MPO, MPPED2, MSI2, MSRB3, MYB, MYCN, MYO5C, NAP1L3, NPR3, PAN3, PDE1A, PDZD2, PPM1H, PROM1, PTPRD, RAPGEF2, RP11-38P22.2,
RP11-617D20.1, RRAGD, SAMD13, SCD5, SCN3A, SLC22A16, SLC25A27, SLC2A5, SLITRK4, SMIM24, SOCS2, SPINK2, SSBP2, STARD9, STT3B, TARDBP, WDR49, ZNF711, ZNRF1
